BBC3
Homo sapiens, miEAA, miRTarBase mature

microRNAs (70):
hsa-miR-1200, hsa-miR-1225-3p, hsa-miR-1228-5p, hsa-miR-1252-5p, hsa-miR-125b-5p, hsa-miR-143-3p, hsa-miR-149-5p, hsa-miR-1910-5p, hsa-miR-1915-3p, hsa-miR-221-3p, hsa-miR-222-3p, hsa-miR-24-3p, hsa-miR-2467-3p, hsa-miR-2861, hsa-miR-296-5p, hsa-miR-29a-3p, hsa-miR-29b-3p, hsa-miR-29c-3p, hsa-miR-3074-5p, hsa-miR-3124-3p, hsa-miR-3150b-3p, hsa-miR-323a-5p, hsa-miR-3663-3p, hsa-miR-378a-5p, hsa-miR-3943,
hsa-miR-4264, hsa-miR-4271, hsa-miR-4286, hsa-miR-4324, hsa-miR-4523, hsa-miR-455-3p, hsa-miR-4640-3p, hsa-miR-4649-3p, hsa-miR-4708-5p, hsa-miR-4725-3p, hsa-miR-4726-3p, hsa-miR-4733-3p, hsa-miR-4755-3p, hsa-miR-4767, hsa-miR-4770, hsa-miR-4779, hsa-miR-4784, hsa-miR-483-3p, hsa-miR-484, hsa-miR-5008-5p, hsa-miR-504-5p, hsa-miR-541-3p, hsa-miR-544b, hsa-miR-5586-3p, hsa-miR-6088,
hsa-miR-6089, hsa-miR-625-5p, hsa-miR-654-5p, hsa-miR-665, hsa-miR-6753-5p, hsa-miR-6764-5p, hsa-miR-6769a-5p, hsa-miR-6769b-5p, hsa-miR-6780b-5p, hsa-miR-6795-3p, hsa-miR-6795-5p, hsa-miR-6820-5p, hsa-miR-6828-5p, hsa-miR-6840-3p, hsa-miR-6887-5p, hsa-miR-7152-5p, hsa-miR-759, hsa-miR-765, hsa-miR-876-3p, hsa-miR-92a-2-5p
